GO term: Golgi trans cisterna membrane
Species: Sus scrofa
Database: Gene Ontology annotations
Description: The lipid bilayer surrounding any of the thin, flattened compartments that form the trans portion of the Golgi complex.
Identifier: GO:1990676
Synonyms: trans-Golgi cisterna membrane
Parent terms: is a Golgi cisterna membrane; part of Golgi trans cisterna
Aspect: cellular component
Evidence codes: IEA electronic annotation; ISS sequence or structural similarity

Genes annotated directly (2):
- SGMS1 (sphingomyelin synthase 1): is active in, IEA
- ST3GAL1 (ST3 beta-galactoside alpha-2,3-sialyltransferase 1): located in, IEA; ISS
